Organism: Schizosaccharomyces pombe
Source: PomBase single-locus phenotype annotations

Genes whose perturbation gives this phenotype (9):
- rev3 (DNA polymerase zeta catalytic subunit Rev3): rev3delta (deletion, microscopy) PMID:29697047
- rqh1 (RecQ type DNA helicase Rqh1): rqh1delta (deletion, quantitative PCR) PMID:29215009
- alm1 (nucleoporin Alm1): alm1delta (deletion, gel electrophoresis) PMID:38917328
- nup61 (nucleoporin Nup61): nup61delta (deletion, gel electrophoresis) PMID:38917328
- rfp1 (SUMO-targeted ubiquitin-protein ligase subunit Rfp1): rfp1delta (deletion, gel electrophoresis) PMID:33159083
- mre11 (Mre11 nuclease): mre11-D65N (amino_acid_mutation, Not assayed or wild type, quantitative PCR) PMID:29215009
- nup124 (nucleoporin Nup124): nup124delta (deletion, gel electrophoresis) PMID:38917328
- rfp2 (SUMO-targeted ubiquitin-protein ligase subunit Rfp2): rfp2delta (deletion, gel electrophoresis) PMID:33159083
- nup60 (nucleoporin Nup60): nup60delta (deletion, gel electrophoresis) PMID:38917328

Phenotype: normal extent of DNA resection during replication fork processing
A cell phenotype observed in the vegetative growth phase of the life cycle in which the extent of DNA resection upstream of a stalled replication fork is normal (i.e. indistinguishable from wild type). DNA resection is the 5'-to-3' degradation of one strand of DNA, leaving a stretch of single-stranded DNA.
Identifier: FYPO:0006319
Synonyms: normal extent of DNA resection during replication fork processing during vegetative growth; normal extent of exonucleolytic DNA cleavage during replication fork processing
Parent terms: is a normal cellular process during vegetative growth
